ZNF662 (zinc finger protein 662)
Homo sapiens, ChEA3, ARCHS4 co-expression library

Content: the 300 genes whose expression follows the factor's most closely across public RNA-seq samples

Co-expressed genes (300):
TCF23, ZBTB8B, FAM221A, CA5A, NPFFR1, PRXL2C, MOGAT3, OR7D2, ZNF716, HCAR1, ZNF793, U2AF2, MORN3, PTEN, MPV17L, RIN2, KIR3DX1, TMEM236, ZNF774, TLCD2, AP4S1, SZRD1, ZNF665, TSLIG3C, PKD1L2,
STPG1, TSPYL1, SLC25A45, ASPA, PDZD7, ZNF713, APH1A, ATXN7L3, FAM76A, ZNF99, ZBTB8A, HDGF, TRIM73, RAD52, LRRC57, UPF1, ZNF891, RAB35, RBM22P2, RGPD5, TMEM266, IZUMO2, GANAB, ZNF835, MTND4P30,
TOR1AIP2, GSTO2, NACC1, ZNF556, ZNF969P, THAP5, OLA1P3, SLC7A14, SRSF6, HYKK, NUGGC, PCBD2, NOP9, LRRC74B, PLA2G4C, PCDHGA6, EIF4G1, CATSPERG, TMED4, BAG6, SEC61A1, LRRC59, ZNF557, ICA1L, PPP5D1P,
CACNB2, PCDHB1, WDR1, ATP1A4, PDCD6IPP2, YKT6, LHFPL5, MRLN, TRA2A, TMEM105, ISY1-RAB43, KCNG4, PSPN, CCDC122, IAH1, NELFB, GALR1, ACBD7, MOGS, EIF4H, GTF2IRD2, MAP3K15, KCTD19, PRR19, ZNF568,
AMD1P4, ZNF674, F2RL3, CNR2, EFCAB6, MCF2L2, TRAF7, PRPF19, KDM5C, ACOXL, POLN, BLTP2, FOXL2NB, MRPS17P1, MARCKSL1P2, CSNK1A1, GNB1, PRRC2A, SAR1B, ZNF554, PCDHGA8, SDF4, CABP4, PDE6B, GABPB2,
SPATA6L, USP5, ZNF382, DDX50P1, KIF6, CASP2, HTN1, TMEM68, SMG5, TAOK2, OPRD1, AGO3, TLK1, PGBD4, CCNB3P1, SEC22B, GTF2IP7, HNRNPUL1, PKM, BCAS4, GSDMA, GEMIN6, CSTL1, CRPPA, UQCRHL,
ZNG1E, INPPL1, TRIM28, ZNF506, NUDT19, EYS, MAS1, STMND1, LCLAT1, DMAC2L, TFAP4, USHBP1, MKRN9P, RHBG, NMNAT1, HIRA, PDE4C, CFAP92, FNIP1, TRMT9B, EEF2, PTGR2, ZBTB3, FAM227A, SYNJ2BP,
AKT1, ACKR2, ARF3, PHKG1, ZNF626, ADGRD2, PXMP4, FBXO48, ZNF850, C5AR2, SLC30A2, PRKCSH, TCEANC2, PAX6, DAAM1, FAM168B, PPP1R9B, SLC25A16, YBX1, HNRNPL, SLC26A8, PPP1CB, SPIRE2, ZNF8, ZNF320,
DNAJC5, TMC2, RILPL1, FAM153CP, HNRNPK, OTUD6A, PINLYP, PES1, CYP27C1, POU5F2, P2RX5-TAX1BP3, SH3BP5L, ZNF396, DAZAP1, PPP6R1, PBX2, MINK1, SEPTIN9, NCMAP, RNF222, ZNF785, NXNL2, FLII, N4BP2L2, MGAT4B,
TMEM213, ZNF667, ASB18, ZNF70, SLC52A1, WFDC1, SND1, CARM1, ZDHHC15, SLC14A2, GNB2, GTF3C1, MTFMT, PTPA, XPNPEP3, ZNF829, PCDHA9, WIPF3, IDO2, NFE2L1, SDCCAG8, OLA1P2, ANKRD52, SUZ12P1, LRRC36,
CNOT9, P4HB, DAPK2, MANSC1, TRAPPC2, LYPD5, ZNF431, VARS1, CCDC38, DRC8, PGAM1, CHMP4B, CA5B, MARVELD2, RAB1B, LRRD1, ZNF385C, GLB1L3, NPAP1, ZNF843, PLEKHD1, TKT, TMPRSS11BNL, LASP1, PCDHA4,
CFAP221, SLC36A2, GCN1, ZNF490, BNIP3P28, LMNB2, RNFT2, EXOSC6, GRM6, MDM4, DMC1, GLYR1, COX18, LSM14B, ABCA9, FER1L5, ZNF284, TERB1, R3HDM2, MYO15A, SHE, LINC02210, HDLBP, ALG14, UBTF
